Streptokinase Action Pathway
Homo sapiens, PathWhiz, Enrichment Map gene sets

Identifier: PW000304

Genes (20):
- COL1A1 (collagen type I alpha 1 chain)
- F10 (coagulation factor X)
- F11 (coagulation factor XI)
- F12 (coagulation factor XII)
- F13A1 (coagulation factor XIII A chain)
- F13B (coagulation factor XIII B chain)
- F2 (coagulation factor II, thrombin)
- F3 (coagulation factor III, tissue factor)
- F5 (coagulation factor V)
- F7 (coagulation factor VII)
- F8 (coagulation factor VIII)
- F9 (coagulation factor IX)
- FGA (fibrinogen alpha chain)
- FGB (fibrinogen beta chain)
- FGG (fibrinogen gamma chain)
- GGCX (gamma-glutamyl carboxylase)
- KLKB1 (kallikrein B1)
- PLAT (plasminogen activator, tissue type)
- PLG (plasminogen)
- VKORC1 (vitamin K epoxide reductase complex subunit 1)
